# PD191909

Organism: Homo sapiens
Source: Probes & Drugs

Targets (6):
- ALOX5 (arachidonate 5-lipoxygenase): biochemical pActivity 7.48
- ALOX5AP (arachidonate 5-lipoxygenase activating protein): biochemical pActivity 7.48; cellular pActivity 7.47
- ABCC2 (ATP binding cassette subfamily C member 2): cellular pActivity 4.13
- SLCO1B1 (solute carrier organic anion transporter family member 1B1): cellular pActivity 5.6
- ABCB11 (ATP binding cassette subfamily B member 11): cellular pActivity 4.13
- FEN1 (flap structure-specific endonuclease 1): biochemical pActivity 7.48
